cytosolic small ribosomal subunit
Gallus gallus, Gene Ontology annotations

The small subunit of a ribosome located in the cytosol.

Identifier: GO:0022627
Parent terms: is a small ribosomal subunit; part of cytosolic ribosome
Aspect: cellular component
Evidence codes: IBA biological aspect of ancestor; IEA electronic annotation; ISS sequence or structural similarity

Genes annotated directly (5):
- RPS3A (ribosomal protein S3A): part of, IEA
- RPS15 (ribosomal protein S15): part of, ISS; IBA
- RPS14 (ribosomal protein S14): part of, IEA
- RPS6 (ribosomal protein S6): part of, IEA; ISS
- DHX29 (DExH-box helicase 29): part of, IEA

Genes annotated directly: part of, IBA (7):
- RPS4Y1 (ribosomal protein S4 Y1)
- RPS21 (ribosomal protein S21)
- RPS27L (ribosomal protein S27 like)
- RPS3 (ribosomal protein S3)
- RPS27 (ribosomal protein S27)
- RPS29 (ribosomal protein S29)
- RPS17 (ribosomal protein S17)

Genes annotated directly: part of, IBA; IEA (13):
RPS10 RPS11 RPS12 RPS13 RPS15A RPS16 RPS2 RPS20 RPS24 RPS26 RPS28 RPS7 RPSA2
